# Lymphangiosis carcinomatosa

Organism: Homo sapiens
Source: DisGeNET, all sources
Class: Neoplastic Process

Score below 0.1, mostly text-mined (8):
- ADAM10 (ADAM metallopeptidase domain 10)
- ANGPT1 (angiopoietin 1)
- ESR1 (estrogen receptor 1)
- MLH1 (mutL homolog 1)
- MRC1 (mannose receptor C-type 1)
- MSH2 (mutS homolog 2)
- PMS2 (PMS1 homolog 2, mismatch repair system component)
- TM7SF2 (transmembrane 7 superfamily member 2)

UMLS: C0948588
